Disease: neurodegeneration with brain iron accumulation 5
Species: Mus musculus
Database: Alliance of Genome Resources disease annotations
Description: A neurodegeneration with brain iron accumulation that has material basis in X-linked dominant inheritance of mutation in the WDR45 gene on chromosome Xp11.23.
Identifier: DOID:0110739
Synonyms: BETA-PROPELLER PROTEIN-ASSOCIATED NEURODEGENERATION; BPAN; NBIA5; SENDA; STATIC ENCEPHALOPATHY OF CHILDHOOD WITH NEURODEGENERATION IN ADULTHOOD
Parent terms: is a X-linked dominant disease; is a neurodegeneration with brain iron accumulation
Evidence codes: IEA electronic annotation; TAS traceable author statement

Associated genes (3):
- Wdr45 (WD repeat domain 45): implicated, TAS (Wdr45<em1Wrst>) PMID:34043061 | implicated via orthology, IEA based on WDR45 (Hsa)
- Wipi1 (WD repeat domain, phosphoinositide interacting 1): implicated via orthology, IEA based on ATG18 (Sce)
- Wipi2 (WD repeat domain, phosphoinositide interacting 2): implicated via orthology, IEA based on ATG18 (Sce)
